keyhole structure
Drosophila melanogaster, FlyBase phenotype annotations (phenotypic class, or the anatomical structure affected)

Proventriculus primordium during embryonic stage 15 when it has a keyhole shape due to buckling of the foregut tube.

Identifier: FBbt:00001864
Parent terms: is a proventriculus primordium

Genes whose perturbation gives this phenotype (9):
- lin (lines): lin<unspecified> PMID:14568103
- fng (fringe): fng<13> PMID:14998929
- drm (drumstick): drm<unspecified> PMID:14568103
- Delta (delta): Delta<9P> PMID:14998929
- N (Notch): N<55e11> PMID:14998929
- Su(H) (Suppressor of Hairless): Su(H)<2> PMID:14998929
- fand (fandango): fand<unspecified> PMID:9927461
- bowl (brother of odd with entrails limited): bowl<unspecified> PMID:14568103
- ci (cubitus interruptus): ci<D> PMID:7601002
